Organism: Dictyostelium discoideum
Source: Gene Ontology annotations
Aspect: molecular function
Evidence codes: IBA biological aspect of ancestor

Genes annotated directly (1):
- pldG: enables, IBA

GO term: GPI anchor phospholipase D activity
Catalysis of the reaction: glycoprotein phosphatidylinositol + H2O = phosphatidate + glycoprotein inositol, by cleavage of the second phosphodiester bond between the phosphate and phospholipid.
Identifier: GO:0004621
Synonyms: glycoprotein-phosphatidylinositol phosphatidohydrolase activity; glycosylphosphatidyl inositol-anchor protein phospholipase D activity; GPI-PLD activity
Parent terms: is a D-type glycerophospholipase activity
